sprouting angiogenesis
Homo sapiens, Harmonizome dataset GO Biological Process Annotations 2015

The extension of new blood vessels from existing capillaries into avascular tissues resulting from the proliferation of blood vessel endothelial cells. (Gene Ontology, GO_0002040)

Link: http://amigo.geneontology.org/amigo/term/GO:0002040
Set type: biological process

Genes (23):
OTULIN E2F8 SEMA3E PGF LEF1 THBS1 PARVA ADGRA2 JMJD6 CDC42 CDH13 PTK2B TEK RAMP2 FLT1 CCBE1 NRP1 FLT4 LOXL2 E2F7 ANGPT1 NOTCH1 ESM1
